# VWA1

Organism: Homo sapiens
Source: Enrichr library BioPlex 2017
Set type: proteins that physically interact with the named protein or belong to its complex
Resource: http://bioplex.hms.harvard.edu/

Genes (14):
- C11orf24 (chromosome 11 open reading frame 24)
- CCL14 (C-C motif chemokine ligand 14)
- CDCP1 (CUB domain containing protein 1)
- CNPY2 (canopy FGF signaling regulator 2)
- COLGALT2 (collagen beta(1-O)galactosyltransferase 2)
- DEFA6 (defensin alpha 6)
- GDF9 (growth differentiation factor 9)
- MINPP1 (multiple inositol-polyphosphate phosphatase 1)
- PCDHA10 (protocadherin alpha 10)
- PCDHB11 (protocadherin beta 11)
- PDIA6 (protein disulfide isomerase family A member 6)
- POGLUT3 (protein O-glucosyltransferase 3)
- RCN1 (reticulocalbin 1)
- SDF2L1 (stromal cell derived factor 2 like 1)
